Organism: Mus musculus
Source: Gene Ontology annotations
Aspect: molecular function
Evidence codes: IBA biological aspect of ancestor; IDA direct assay; IEA electronic annotation; ISO sequence orthology; ISS sequence or structural similarity; TAS traceable author statement

Genes annotated directly (40):
- Gemin5 (gem nuclear organelle associated protein 5): enables, ISS; ISO
- Naa16 (N(alpha)-acetyltransferase 16, NatA auxiliary subunit): enables, IEA; ISO
- Dnajc1 (DnaJ heat shock protein family (Hsp40) member C1): enables, TAS PMID:14668352
- Eif6 (eukaryotic translation initiation factor 6): enables, IEA; ISS; ISO
- Uchl1 (ubiquitin carboxy-terminal hydrolase L1): enables, IDA PMID:23064229
- Srp19 (signal recognition particle 19): contributes to, ISO
- Eri1 (exoribonuclease 1): enables, IDA PMID:18438418
- Shfl (shiftless antiviral inhibitor of ribosomal frameshifting): enables, ISS; IBA; IEA; ISO
- Cpeb2 (cytoplasmic polyadenylation element binding protein 2): enables, IDA PMID:22157746; IBA
- Abcf1 (ATP-binding cassette, sub-family F member 1): enables, ISS; ISO
- Sec61b (SEC61 translocon subunit beta): enables, IDA PMID:16705175; IEA; ISO
- Ttc5 (tetratricopeptide repeat domain 5): enables, IEA; ISO
- Habp4 (hyaluronic acid binding protein 4): enables, ISS
- Mtor (mechanistic target of rapamycin kinase): enables, IDA PMID:21045808; IEA; ISO
- Ighmbp2 (immunoglobulin mu DNA binding protein 2): enables, IDA PMID:19158098; ISO
- Stau2 (staufen double-stranded RNA binding protein 2): enables, ISO; IEA
- Pttg1 (pituitary tumor-transforming gene 1): enables, ISO; IEA
- Naa15 (N(alpha)-acetyltransferase 15, NatA auxiliary subunit): contributes to, ISO | enables, ISO
- Rack1 (receptor for activated C kinase 1): enables, IEA; ISS; IBA; ISO
- Slfn14 (schlafen 14): enables, IDA PMID:25996083; IBA; IEA; ISO
- Eef2 (eukaryotic translation elongation factor 2): enables, IBA; ISO; IEA
- Spcs1 (signal peptidase complex subunit 1 homolog (S. cerevisiae)): enables, IDA PMID:16705175
- Serbp1 (serpine1 mRNA binding protein 1): enables, IDA PMID:34815424; ISS; IEA; ISO
- Srp72 (signal recognition particle 72): contributes to, IBA; IEA; ISO
- Efl1 (elongation factor like GTPase 1): enables, ISS; IBA; IEA; ISO
- Sec61g (SEC61 translocon subunit gamma): enables, ISS; ISO
- Unk (unkempt family zinc finger): enables, IDA (occurs in brain) PMID:25737280
- Srp68 (signal recognition particle 68): contributes to, IEA; ISO
- Sec61a2 (SEC61 translocon subunit alpha 2): enables, IDA PMID:16705175; IBA; IEA
- Dapl1 (death associated protein-like 1): enables, ISS; IBA
- Sec61a1 (SEC61 translocon subunit alpha 1): enables, IDA PMID:16705175; IBA; IEA; ISO
- Rps21 (ribosomal protein S21): enables, ISS
- Hspa5 (heat shock protein family A (Hsp70) member 5): enables, IDA PMID:12065409
- Zfp598 (zinc finger protein 598): enables, ISS; IBA; ISO
- Eif2s1 (eukaryotic translation initiation factor 2, subunit 1 alpha): enables, ISS; IBA; IEA; ISO
- Dnajc2 (DnaJ heat shock protein family (Hsp40) member C2): enables, IEA; IBA
- Naa10 (N(alpha)-acetyltransferase 10, NatA catalytic subunit): contributes to, IEA; ISO
- Impact (impact, RWD domain protein): enables, IDA PMID:22404850
- Zc3h12a (zinc finger CCCH type containing 12A): enables, IDA PMID:26255671
- Rictor (RPTOR independent companion of MTOR, complex 2): enables, IDA PMID:21045808; IEA; ISO

Genes annotated directly: enables, ISO (15):
Slfn2, Ang3, Ang, Eif3c, Ang5, Rpsa, Slfn1, Slfn3, Ang4, Slfn4, Ang2, Rpn2, Fmr1, Ang6, Dhx9

Genes annotated directly: enables, IEA (8):
- Letm1 (leucine zipper-EF-hand containing transmembrane protein 1)
- Letm2 (leucine zipper-EF-hand containing transmembrane protein 2)
- Eif3k (eukaryotic translation initiation factor 3, subunit K)
- Eif5a (eukaryotic translation initiation factor 5A)
- Eif5a2 (eukaryotic translation initiation factor 5A2)
- Guf1 (GUF1 homolog, GTPase)
- Ola1 (Obg-like ATPase 1)
- Letmd1 (LETM1 domain containing 1)

Genes annotated directly: enables, IBA (5):
Cpeb3, Cpeb4, Gtpbp6, Dap, Cpeb1

Genes annotated directly: enables, ISS; IEA; ISO (14):
- Tmco1 (transmembrane and coiled-coil domains 1)
- Pelo
- Pym1 (PYM homolog 1, exon junction complex associated factor)
- Ncln (nicalin)
- Ythdf3 (YTH N6-methyladenosine RNA binding protein 3)
- Bag6 (BCL2-associated athanogene 6)
- Ccdc47 (coiled-coil domain containing 47)
- Eif2a (eukaryotic translation initiation factor 2A)
- Map3k20 (mitogen-activated protein kinase kinase kinase 20)
- Tmem147 (transmembrane protein 147)
- Sbds
- Ifrd2 (interferon-related developmental regulator 2)
- Ythdf1 (YTH N6-methyladenosine RNA binding protein 1)
- Nomo1 (nodal modulator 1)

Further genes annotated to more specific terms (46):
Ung, Nme1, Usp16, Eif1, Mtrfr, Mtif2, Mcts1, Dhx29, Mtres1, Zfp574, Mterf4, Mtg2, Mrrf, Gm55359, Nmd3, Mettl17, Ndufab1, Cpsf6, C1qbp, Taco1, Dhx33, Uqcc5, Denr, Nemf, Ptcd3,
G3bp1, Eif1b, Mtif3, Mrm2, Pim1, Smim26, Tmem223, Rbm3, Malsu1, Abce1, Ltn1, Eif1a, Eral1, Mpv17l2, Oxa1l, Larp1, Ddx3x, Nsun4, Npm1, Gtpbp10, Rbfa

GO term: ribosome binding
Binding to a ribosome.
Identifier: GO:0043022
Parent terms: is a ribonucleoprotein complex binding
Child terms with annotated genes: ribosomal large subunit binding (26); ribosomal small subunit binding (20); mitochondrial ribosome binding (18)
